# mir-3070

Organism: Mus musculus
Source: miEAA, miRBase Family precursor

microRNAs (2):
mmu-mir-3070-1, mmu-mir-3070-2
